Organism: Homo sapiens
Source: ChEA3 tissue library, lung
Content: genes co-expressed with the factor in samples of this tissue

Co-expressed genes (300):
RP11-507M3.1 NSUN3 IHO1 ITGB1BP1 RHOG ZNF253 NSMCE1 SPDYE11 CTD-3105H18.14 HNRNPA3P5 SPDYE9 FLJ42102 RP11-198M15.1 COQ6 ARID4A SULT2A1 PCF11 AC005176.2 ZNF430 RP11-691N7.6 SLC35D1 FITM2 ABCG5 RP11-864N7.2 DBR1
CDH7 DGKA LTB4R2 RSBN1 FNBP1P1 RP11-568K15.1 NDUFA7 IGHVII-28-2 TM9SF1 EI24 CCZ1 ELOVL5 CXorf38 ALDH16A1 RPL24P7 AP006285.1 AP006285.2 WRAP73 ADAM1B SLC13A4 NISCH TMEM51 MAP1LC3C HSFY1 CALM2P2
ATP1A4 TSEN2 HSCB QPCTL CMB9-22P13.1 CCDC107 PMPCA SPDYE10 B3GAT2 ZNF791 RP11-455G16.1 ZNF738 PPIAP24 CTRC HMGN2P30 SAG ZNF443 FBXO40 MTERF4 GPR152 AC093642.5 CTD-2312P21.1 CDH18 CIBAR1P2 METTL2B
RPL30P14 RP11-322L17.1 CDK2AP2P1 ZNF461 RP11-852E15.1 RPL6P27 RP11-119H12.5 PPP1R14D KBTBD3 SLC27A5 VN1R1 ATF7IP2 MKRN6P ZNF567 KRTAP2-1 FLT3LG ZNF155 CLDND1 PCOTH RP11-390M11.1 ZNF44 RP11-730A19.5 HNRNPA1P5 CTB-167G5.6 SLC19A4P
DYDC1 NMT2 RPL5P14 ZNF573 PTPN2 LINS1 RP11-358L22.2 AC026248.1 TCTN2 TMEM213 RP11-90H3.1 GDPD1 PRKAR2A LAIR2 RP4-701O16.5 NUDT17 RP11-157G21.2 RP11-365F18.3 CRLF3 CTD-2651B20.5 ZNF549 MCM8 ZNF432 ANKLE2 RP11-44D5.1
MED17 MTND4P30 PIPSL GPR155 PPATP1 RPL23AP3 RP11-341N2.5 RPL31P12 CH507-42P11.2 TTF1 RP11-265B8.5 RBM43 ZNF138 MRPS17 RPL30P15 AF111168.1 CCNQ ZNF16 TRIM56 PSTK DARS1 THAP6 RP5-859M6.1 RMC1 RPL34P31
ZNF649 AL353662.1 RP11-169L17.3 PDCD6IPP2 RP11-157L3.11 CYP4F8 SMIM31 CTD-3006G17.2 RP3-339A18.3 RCBTB2 CCL28 RFFL ZNF20 STYX TBX6 AL354828.2 AC092573.2 MS4A5 CHST12 PRDM7 ZNF813 CYP20A1 PAPOLG NELFA KRTAP10-4
AC009302.2 HSPE1P2 AC131263.1 ZNF682 CA14 OCM KRT17P5 RP11-680E19.1 CUBN PCDHA9 TCEA2 RO60 GYG1 AC066692.3 ZNF826P AC004967.7 MCPH1 UBOX5 SUMO1P4 SLC10A1 RDM1 SLC35E2A SPRYD4 FBXO3 ZNF736P1Y
EVX2 RP11-804M7.1 RPL23AP15 SGF29 CORIN RUFY2 TRPM1 MAU2 XRCC6P1 RP11-113K21.1 SEC22C ZMAT5 FAM86EP DEFB133 RPS3P1 HS3ST3A1 KIN RP11-585K6.2 RP11-97F8.1 SPTLC2 AC080002.1 RP11-298A10.1 GABPB1 CWC25 KRT18P41
RP11-114G11.3 AC007325.1 RP11-678D18.1 ZDHHC4 ARHGAP17 TRMT112P1 ELMOD1 RPL23AP17 CYP3A43 RP11-775L16.1 RAD51C RPL29P12 AC007387.2 TEX11 AC027612.1 PLAC1 ZNF383 RP11-738O11.13 RP5-882O7.1 NECAP2 ZNF74 TRAM1L1 ARIH2OS ZNF257 NME2P1
CTD-2623N2.3 PHKG2 CYP4F30P PKNOX1 RBM4 MORN3 RP11-485M7.1 SERF1A RP11-544A12.5 TFAP4 RP11-744K17.8 RPL23AP61 PTCHD3P2 SLC17A7 PPIL3 CNBP FSAF1 LRRC34 RPL10P5 RWDD2B GPN2 RPF1 PFN1P10 PCDHB1 FOXF1
FBXO16 MT2P1 VWA5B1 SMCO1 ZNF525 RP11-345J4.5 RP11-1016B18.1 RUBCN PMP2 FAM124A RP11-111M22.2 RETREG2 TERB2 CATSPERG ZFP30 MTPAP FBXO25 SLC22A24 ZNF714 HARBI1 ZNF576 BBIP1 RP11-762H8.2 RPL21P44 ZNF589

Transcription factor: ZNF799 (zinc finger protein 799)
